# resistance to tea tree oil

Organism: Schizosaccharomyces pombe
Source: PomBase single-locus phenotype annotations

An increased chemical resistance phenotype observed in the vegetative growth phase of the life cycle in which cells grow in the presence of a higher concentration of tea tree oil than normal.

Genes whose perturbation gives this phenotype (137):
- SPOM_SPBC17A3.05C (J domain-containing protein): SPBC17A3.05cdelta (deletion, cell growth assay) PMID:37787768
- ade10 (bifunctional IMP cyclohydrolase/phosphoribosylaminoimidazolecarboxamideformyltransferase): ade10delta (deletion, cell growth assay) PMID:37787768
- acb1 (acyl-coenzyme A binding protein): acb1delta (deletion, cell growth assay) PMID:37787768
- dcd1 (deoxycytidylate deaminase): dcd1delta (deletion, cell growth assay) PMID:37787768
- nrm1 (protein nrm1): nrm1delta (deletion, cell growth assay) PMID:37787768
- cgs2 (dual-specifity cAMP/cGMP phosphodiesterase Cgs2): cgs2delta (deletion, cell growth assay) PMID:37787768
- amk2 (serine/threonine protein kinase AMPK (beta) regulatory subunit Amk2): amk2delta (deletion, cell growth assay) PMID:37787768
- pvg3 (galactosylxylosylprotein 3-beta-galactosyltransferase Pvg1): pvg3delta (deletion, cell growth assay) PMID:37787768
- mtx1 (metaxin 1): mtx1delta (deletion, cell growth assay) PMID:37787768
- dbr1 (RNA lariat debranching enzyme Dbr1): dbr1delta (deletion, cell growth assay) PMID:37787768
- rpl1601 (60S ribosomal protein uL13): rpl1601delta (deletion, cell growth assay) PMID:37787768
- pef1 (cyclin-dependent protein kinase Pho85/PhoA-like Pef1): pef1delta (deletion, cell growth assay) PMID:34984977
- rgp1 (protein sat1): rgp1delta (deletion, cell growth assay) PMID:37787768
- fim1 (fimbrin): fim1delta (deletion, cell growth assay) PMID:37787768
- fhl1 (DNA-binding forkhead transcription factor for ribosomal proteins Fhl1): fhl1delta (deletion, cell growth assay) PMID:37787768
- rud3 (golgin protein Rud3): rud3delta (deletion, cell growth assay) PMID:37787768
- sep1 (DNA-binding forkhead transcription factor Sep1): sep1delta (deletion, cell growth assay) PMID:37787768
- sec6102 (translocon subunit Sec61-like protein): ssh1delta (deletion, cell growth assay) PMID:37787768
- ips1 (GIDA family tRNA uridine 5-carboxymethylaminomethyl modification enzyme): ips1delta (deletion, cell growth assay) PMID:37787768
- ker1 (DNA-directed RNA polymerase I complex subunit Ker1): ker1delta (deletion, cell growth assay) PMID:37787768
- SPOM_SPAC27E2.03C (Obg-like ATPase): ola1delta (deletion, cell growth assay) PMID:34984977; ola1delta (deletion, cell growth assay) PMID:37787768
- ubp8 (SAGA complex ubiquitin Ubp8): ubp8delta (deletion, cell growth assay) PMID:37787768
- qcr2 (ubiquinol-cytochrome-c reductase complex core protein Qcr2): qcr2delta (deletion, cell growth assay) PMID:37787768
- maa1 (aspartate aminotransferase Maa1): maa1delta (deletion, cell growth assay) PMID:37787768
- dom34 (translation release factor eRF1 family protein): dom34delta (deletion, cell growth assay) PMID:37787768
- cap1 (adenylyl cyclase-associated protein Cap1): cap1delta (deletion, cell growth assay) PMID:37787768
- rpl2401 (60S ribosomal protein eL24): rpl2401delta (deletion, cell growth assay) PMID:37787768
- ecm33 (extracellular leucine-rich repeat domain, receptor L domain-like Ecm33): ecm33delta (deletion, cell growth assay) PMID:37787768
- gcs1 (glutamate-cysteine ligase Gcs1): gcs1delta (deletion, cell growth assay) PMID:37787768
- coq6 (monooxygenase Coq6): coq6delta (deletion, cell growth assay) PMID:37787768
- rnf170 (ubiquitin-protein ligase E3): rnf170delta (deletion, cell growth assay) PMID:37787768
- uro1 (uricase): uro1delta (deletion, cell growth assay) PMID:37787768
- SPOM_SPAC26H5.09C (gfo/idh/mocA family oxidoreductase): SPAC26H5.09cdelta (deletion, cell growth assay) PMID:37787768
- alg12 (dolichyl-P-Man:Man(7)GlcNAc(2)-PP-dolichyl-alpha-1,6-mannosyltransferase): alg12delta (deletion, cell growth assay) PMID:37787768
- alg8 (dolichyl glucosyltransferase Alg8): alg8delta (deletion, cell growth assay) PMID:37787768
- arg5 (arginine specific carbamoyl-phosphate synthase subunit Arg5): arg5delta (deletion, cell growth assay) PMID:37787768
- raf1 (CLRC ubiquitin ligase complex WD repeat subunit Raf1/Dos1): raf1delta (deletion, cell growth assay) PMID:37787768
- gmh5 (alpha-1,2-galactosyltransferase): gmh5delta (deletion, cell growth assay) PMID:37787768
- imp1 (importin alpha family nuclear import signal receptor adaptor Imp1): imp1delta (deletion, cell growth assay) PMID:37787768
- mpa1 (protein Mpa1): mpa1delta (deletion, cell growth assay) PMID:37787768
- ptc2 (serine/threonine protein phosphatase PP2C catalytic subunit Ptc2): ptc2delta (deletion, cell growth assay) PMID:37787768
- nup61 (nucleoporin Nup61): nup61delta (deletion, cell growth assay) PMID:37787768
- tsr401 (20S rRNA accumulation protein 4): tsr401delta (deletion, cell growth assay) PMID:37787768
- pvg5 (Golgi 4,6-pyruvylated galactose (PvGal) residue biosynthesis protein Pvg5): pvg5delta (deletion, cell growth assay) PMID:37787768
- sre2 (membrane-tethered transcription factor): sre2delta (deletion, cell growth assay) PMID:37787768
- rpl4301 (60S ribosomal protein eL43): rpl4301delta (deletion, cell growth assay) PMID:37787768
- srb11 (cyclin CycC-like Srb mediator subunit Srb11): srb11delta (deletion, cell growth assay) PMID:37787768
- imt3 (mannosyltransferase Imt3): imt3delta (deletion, cell growth assay) PMID:37787768
- coy1 (CASP domain-containing family protein): coy1delta (deletion, cell growth assay) PMID:37787768
- ccq1 (shelterin complex HEAT repeat subunit Ccq1): ccq1delta (deletion, cell growth assay) PMID:37787768
- lsm1 (mRNA-decapping complex subunit Lsm1): lsm1delta (deletion, cell growth assay) PMID:37787768
- SPOM_SPAC56E4.03 (aromatic aminotransferase): SPAC56E4.03delta (deletion, cell growth assay) PMID:37787768
- arv1 (Arv1-like family protein Arv1): arv1delta (deletion, cell growth assay) PMID:37787768
- pdc2 (topoisomerase II-associated deadenylation-dependent mRNA-decapping factor): pdc2delta (deletion, cell growth assay) PMID:37787768
- rad24 (14-3-3 protein Rad24): rad24delta (deletion, cell growth assay) PMID:37787768
- tea2 (kinesin family plus-end directed microtubule motor Tea2): tea2delta (deletion, cell growth assay) PMID:37787768
- agn1 (cell wall glucan endo-1,3-alpha-glucosidase Agn1): agn1delta (deletion, cell growth assay) PMID:37787768
- rsa1 (ribosome assembly protein): rsa1delta (deletion, cell growth assay) PMID:37787768
- plb1 (lysophospholipase 1): plb1delta (deletion, cell growth assay) PMID:34984977
- abo1 (ATPase histone chaperone Abo1): abo1delta (deletion, cell growth assay) PMID:37787768
- rpl2001 (60S ribosomal protein eL20): rpl2001delta (deletion, cell growth assay) PMID:37787768
- sti1 (chaperone activator Sti1): sti1delta (deletion, cell growth assay) PMID:37787768
- spc34 (DASH complex subunit Spc34): spc34delta (deletion, cell growth assay) PMID:37787768
- ask1 (DASH complex subunit Ask1): ask1delta (deletion, cell growth assay) PMID:37787768
- adh1 (alcohol dehydrogenase Adh1): adh1delta (deletion, cell growth assay) PMID:34984977
- myo52 (myosin type V): myo52delta (deletion, cell growth assay) PMID:37787768
- SPOM_SPAC1805.14 (uncharacterized protein): SPAC1805.14delta (deletion, cell growth assay) PMID:37787768
- SPOM_SPAC1F12.10C (NADPH-hemoprotein reductase): SPAC1F12.10cdelta (deletion, cell growth assay) PMID:37787768
- oga1 (protein stm1): oga1delta (deletion, cell growth assay) PMID:37787768
- sus1 (SAGA complex deubiquitinating submodule subunit, TREX complex subunit Sus1): sus1delta (deletion, cell growth assay) PMID:37787768
- rad26 (ATR checkpoint kinase regulatory subunit Rad26): rad26delta (deletion, cell growth assay) PMID:37787768
- ssu72 (RNA polymerase II CTD phosphatase Ssu72): ssu72delta (deletion, cell growth assay) PMID:37787768
- rps1402 (40S ribosomal protein uS11): rps1402delta (deletion, cell growth assay) PMID:37787768
- rpl3602 (60S ribosomal protein L36): rpl3602delta (deletion, cell growth assay) PMID:37787768
- vps45 (vacuolar sorting protein Vps45): vps45delta (deletion, cell growth assay) PMID:37787768
- shm1 (serine hydroxymethyltransferase): shm1delta (deletion, cell growth assay) PMID:37787768
- pro1 (gamma-glutamyl phosphate reductase Pro1): pro1delta (deletion, cell growth assay) PMID:37787768
- med13 (mediator complex subunit Med13): med13delta (deletion, cell growth assay) PMID:37787768
- mpn1 (3'-5'-RNA exonuclease Mpn1): mpn1delta (deletion, cell growth assay) PMID:37787768
- SPOM_SPNCRNA.989 (ncRNA): SPNCRNA.989delta (deletion, cell viability assay) PMID:34984977
- hrp1 (CENP-A chaperone, CHD family Hrp1): hrp1delta (deletion, cell growth assay) PMID:37787768
- asl1 (O-glucosyl hydrolase Asl1): asl1delta (deletion, cell growth assay) PMID:37787768
- SPOM_SPBC557.05 (arrestin, meiosis specific): SPBC557.05delta (deletion, cell growth assay) PMID:37787768
- gdh2 (NAD-dependent glutamate dehydrogenase Gdh2): gdh2delta (deletion, cell growth assay) PMID:37787768
- sec28 (coatomer epsilon subunit protein): sec28delta (deletion, cell growth assay) PMID:37787768
- bst1 (GPI inositol deacylase): bst1delta (deletion, cell growth assay) PMID:37787768
- fkh2 (DNA-binding forkhead transcription factor Fkh2): fkh2delta (deletion, cell growth assay) PMID:37787768
- nup37 (nucleoporin): nup37delta (deletion, cell growth assay) PMID:37787768
- nop52 (Nop52 family nucleolar protein): nop52delta (deletion, cell growth assay) PMID:37787768
- spc19 (DASH complex subunit Spc19): spc19delta (deletion, cell growth assay) PMID:37787768
- arf6 (ADP-ribosylation factor-like protein Arf6): arf6delta (deletion, cell growth assay) PMID:37787768
- yox1 (MBF complex corepressor Yox1): yox1delta (deletion, cell growth assay) PMID:37787768
- rpl1702 (60S ribosomal protein uL22): rpl1702delta (deletion, cell growth assay) PMID:37787768
- cuf1 (Cu-sensing transcription factor Cuf1): cuf1delta (deletion, cell growth assay) PMID:37787768
- nur1 (protein nur1): nur1delta (deletion, cell growth assay) PMID:37787768
- SPOM_SPCC63.06 (WD repeat-containing protein): wdr89delta (deletion, cell growth assay) PMID:37787768
- ssr4 (SWI/SNF and RSC complex subunit Ssr4): ssr4delta (deletion, cell growth assay) PMID:37787768
- yar1 (ribosome biogenesis protein Yar1): yar1delta (deletion, cell growth assay) PMID:37787768
- rps2201 (40S ribosomal protein uS8): rps2201delta (deletion, cell growth assay) PMID:37787768
- SPOM_SPBC9B6.11C (CCR4/nocturin family endoribonuclease): SPBC9B6.11cdelta (deletion, cell growth assay) PMID:37787768
- tup12 (transcriptional corepressor Tup12): tup12delta (deletion, cell growth assay) PMID:37787768
- dre4 (splicing-associated factor Dre4): dre4delta (deletion, cell growth assay) PMID:37787768
- jac1 (DNAJ domain-containing protein Jac1): jac1delta (deletion, cell growth assay) PMID:37787768
- duo1 (DASH complex subunit Duo1): duo1delta (deletion, cell growth assay) PMID:37787768
- rps002 (40S ribosomal protein S0B): rps002delta (deletion, cell growth assay) PMID:37787768
- mus7 (DNA repair protein Mus7/Mms22): mus7delta (deletion, cell growth assay) PMID:37787768
- atp4 (F0-ATPase subunit atp4): atp4delta (deletion, cell growth assay) PMID:37787768
- sur2 (sphingosine hydroxylase/sphingolipid delta-4 desaturase Sur2): sur2delta (deletion, cell growth assay) PMID:37787768
- gos1 (SNARE protein Gos1): gos1delta (deletion, cell growth assay) PMID:37787768
- pus7 (pseudouridine synthase): pus7delta (deletion, cell growth assay) PMID:37787768
- erp2 (COPII-coated vesicle-associated protein Erp2/3/4): erp2delta (deletion, cell growth assay) PMID:37787768
- usp102 (U1 snRNP-associated protein Usp102): usp102delta (deletion, cell growth assay) PMID:37787768
- ent3 (ENTH/VHS domain-containing protein Ent3): ent3delta (deletion, cell growth assay) PMID:37787768
- atp3 (F1-ATPase gamma subunit atp3): atp3delta (deletion, cell growth assay) PMID:37787768
- ipk1 (inositol 1,3,4,5,6-pentakisphosphate (IP5) kinase): ipk1delta (deletion, cell growth assay) PMID:37787768
- for3 (formin For3): for3delta (deletion, cell growth assay) PMID:37787768
- ryh1 (Rab family GTPase Ryh1): ryh1delta (deletion, cell growth assay) PMID:37787768
- mex67 (nucleoporin Mex67): mex67delta (deletion, cell growth assay) PMID:37787768
- rpl4302 (60S ribosomal protein eL43): rpl4302delta (deletion, cell growth assay) PMID:37787768
- SPOM_SPBC1604.03C (uncharacterized protein): SPBC1604.03cdelta (deletion, cell growth assay) PMID:37787768
- prz1 (calcineurin-responsive transcription factor Prz1): prz1delta (deletion, cell growth assay) PMID:37787768
- his2 (histidinol dehydrogenase His2): his2delta (deletion, cell growth assay) PMID:37787768
- rad50 (DNA repair protein Rad50): rad50delta (deletion, cell growth assay) PMID:37787768
- sgf11 (SAGA complex deubiquitinating submodule subunit Sgf11): sgf11delta (deletion, cell growth assay) PMID:37787768
- rpl2301 (60S ribosomal protein L23): rpl2301delta (deletion, cell growth assay) PMID:37787768
- loz1 (zf-C2H2 type transcription factor): loz1delta (deletion, cell growth assay) PMID:37787768
- rex1 (3'-5'- exoribonuclease Rex1): rex1delta (deletion, cell growth assay) PMID:37787768
- tom7 (mitochondrial TOM complex subunit Tom7): tom7delta (deletion, cell growth assay) PMID:37787768
- hst2 (histone deacetylase, Sirtuin family, NAD-dependent Hst2): hst2delta (deletion, cell growth assay) PMID:37787768
- nup60 (nucleoporin Nup60): nup60delta (deletion, cell growth assay) PMID:37787768
- sdg1 (acetylase Sdg1): sdg1delta (deletion, cell growth assay) PMID:37787768
- SPOM_SPCC825.01 (ATP-binding cassette protein): SPCC825.01delta (deletion, cell growth assay) PMID:37787768
- cbp1 (ARS-binding protein Cbp1): cbp1delta (deletion, cell growth assay) PMID:37787768
- kin1 (MARK/PAR-1 kinase Kin1): kin1delta (deletion, cell growth assay) PMID:37787768
- ubp16 (ubiquitin hydrolase Ubp16): ubp16delta (deletion, cell growth assay) PMID:37787768
- res2 (MBF transcription factor complex subunit Res2): res2delta (deletion, cell growth assay) PMID:37787768
- atp7 (F0-ATPase subunit D): atp7delta (deletion, cell growth assay) PMID:37787768

Identifier: FYPO:0009040
Synonyms: resistance to tea tree oil during vegetative growth; resistant to tea tree oil
Parent terms: is a increased resistance to chemical during vegetative growth
